# cognitive disorder

Organism: Drosophila melanogaster
Source: Alliance of Genome Resources disease annotations
Further genes annotated only to more specific terms: 709
Evidence codes: IEA electronic annotation

A disease of mental health that affects cognitive functions including memory processing, perception and problem solving.

Associated genes (25):
- nAChRalpha5 (nicotinic Acetylcholine Receptor alpha5): implicated via orthology, IEA based on Chrna7 (Rno)
- kuz (kuzbanian): marker via orthology, IEA based on Adam10 (Rno)
- NKAIN (Na,K-ATPase Interacting): implicated via orthology, IEA based on NKAIN2 (Hsa)
- Dif (Dorsal-related immunity factor): marker via orthology, IEA based on Rela (Rno)
- Dsp1 (Dorsal switch protein 1): marker via orthology, IEA based on Hmgb1 (Rno)
- Nmdar2 (NMDA receptor 2): marker via orthology, IEA based on Grin2a (Rno), Grin2b (Rno)
- dl (dorsal): marker via orthology, IEA based on Rela (Rno)
- CG7497 (uncharacterized protein): implicated via orthology, IEA based on Ptger2 (Rno)
- Nmdar1 (NMDA receptor 1): marker via orthology, IEA based on Grin1 (Rno)
- para (paralytic): implicated via orthology, IEA based on SCN8A (Hsa)
- 5-HT7 (5-hydroxytryptamine (serotonin) receptor 7): implicated via orthology, IEA based on Htr7 (Rno)
- Eph (Eph receptor tyrosine kinase): marker via orthology, IEA based on EPHB2 (Hsa)
- Spn (Spinophilin): marker via orthology, IEA based on Ppp1r9b (Rno)
- tau (tau): implicated via orthology, IEA based on Mapt (Rno)
- cocoon (cocoon): marker via orthology, IEA based on TARDBP (Hsa)
- Kul (Kuzbanian-like): marker via orthology, IEA based on Adam10 (Rno)
- Appl (beta amyloid protein precursor-like): marker via orthology, IEA based on App (Rno) | implicated via orthology, IEA based on APP (Hsa)
- nAChRalpha7 (nicotinic Acetylcholine Receptor alpha7): implicated via orthology, IEA based on Chrna7 (Rno)
- Hsp83 (Heat shock protein 83): marker via orthology, IEA based on HSP90AA1 (Hsa)
- Dys (Dystrophin): implicated via orthology, IEA based on DMD (Hsa)
- pll (pelle): marker via orthology, IEA based on Irak1 (Rno)
- nAChRalpha6 (nicotinic Acetylcholine Receptor alpha6): implicated via orthology, IEA based on Chrna7 (Rno)
- Arp3 (Actin-related protein 3): marker via orthology, IEA based on Actr3 (Rno)
- Lamp1 (Lamp1): implicated via orthology, IEA based on Lamp2 (Rno)
- TBPH (TAR DNA-binding protein-43 homolog): marker via orthology, IEA based on TARDBP (Hsa)

Identifier: DOID:1561
Synonyms: Clerambault syndrome; cognition disorder; Cognition Disorders; cognitive disease; Delirium, Dementia, Amnestic, Cognitive Disorders; Kandinsky Syndrome
Parent terms: is a disease of mental health
Child terms with annotated genes: X-linked female-restricted neurodegenerative disorder with Parkinsonism and cognitive impairment (1); Huntington's disease-like 2 (1); amnestic disorder (7); Huntington's disease (81); dementia (467); anxiety disorder (66); psychotic disorder (218); mood disorder (191); subacute delirium (22); Cognitive Dysfunction (2)
